mast cell, heart
Homo sapiens, Human Reference Atlas ASCT+B tables

Located in: cardiac muscle tissue of interatrial septum; left ventricle myocardium; cardiac muscle tissue of interventricular septum; right ventricle myocardium
Organ: heart

Gene markers (2):
- KIT (KIT proto-oncogene, receptor tyrosine kinase)
- MS4A2 (membrane spanning 4-domains A2)
